Organism: Caenorhabditis elegans
Source: WormEnrichr library GO Biological Process 2018
Set type: genes annotated to a Gene Ontology biological process

Genes (18):
rga-8, cdc-42, pat-4, jac-1, chw-1, toca-2, mab-20, gpc-1, add-1, sup-12, mlst-8, rict-1, pat-3, rho-1, hmp-2, toca-1, crp-1, hmp-1

Set: regulation of actin cytoskeleton organization (GO:0032956)
